Organism: Schizosaccharomyces pombe
Source: Gene Ontology annotations
Aspect: cellular component
Evidence codes: IBA biological aspect of ancestor; IC inferred by curator; IDA direct assay; IEA electronic annotation; IPI physical interaction; ISO sequence orthology; ISS sequence or structural similarity; NAS non-traceable author statement

Genes annotated directly (32):
- bur6 (negative cofactor 2 complex subunit Bur6): is active in, NAS
- cdc23 (MCM-associated protein Mcm10): is active in, IDA PMID:21945095; IBA
- cdc24 (DNA replication protein Cdc24): is active in, IC PMID:15576681
- cdc45 (DNA replication pre-initiation complex subunit Cdc45): is active in, IC PMID:16990792
- ctf18 (Ctf18 RFC-like complex subunit Ctf18): is active in, IC PMID:16040599
- dna2 (DNA replication endonuclease-helicase Dna2): is active in, IDA PMID:22682245
- dpb2 (DNA polymerase epsilon catalytic subunit B Dpb2): is active in, ISO
- dpb4 (DNA polymerase epsilon subunit Dpb4): is active in, IC PMID:15388803
- drc1 (DNA replication preinitiation complex assembly protein): is active in, ISO
- eme1 (Holliday junction resolvase subunit Eme1): located in, IDA PMID:17363897
- mcl1 (DNA polymerase alpha accessory factor Mcl1): is active in, IDA (existence overlaps mitotic S phase) PMID:18493607; IBA
- mcm2 (MCM DNA helicase complex subunit Mcm2): is active in, IC PMID:9366552 | located in, IEA
- mcm3 (MCM DNA helicase complex subunit Mcm3): is active in, IC PMID:9366552 | located in, IEA
- mcm4 (MCM DNA helicase complex subunit Mcm4): is active in, IC PMID:9366552 | located in, IEA
- mcm5 (MCM DNA helicase complex subunit Mcm5): is active in, IC PMID:9366552 | located in, IEA
- mcm6 (MCM DNA helicase complex subunit Mcm6): is active in, IC PMID:9366552 | located in, IEA
- mcm7 (DNA replication licensing factor Mcm7): is active in, IC PMID:9366552 | located in, IEA
- mus81 (Holliday junction resolvase subunit Mus81): located in, IDA PMID:17363897; IEA
- orc1 (origin recognition complex subunit Orc1): is active in, IC PMID:10535928
- orc2 (origin recognition complex subunit Orc2): is active in, IC PMID:10535928
- orc3 (origin recognition complex subunit Orp3): is active in, IC PMID:10535928
- orc4 (origin recognition complex subunit Orc4): is active in, IC PMID:10535928
- orc5 (origin recognition complex subunit Orc5): is active in, IC PMID:10535928
- orc6 (origin recognition complex subunit Orc6): is active in, IC PMID:10535928
- pcf1 (histone H3-H4 chaperone, CAF assembly factor (CAF-1) complex subunit A Pcf1): is active in, IDA PMID:18761674
- pcf2 (CAF assembly factor complex subunit B Pcf2): is active in, IDA PMID:18761674
- pcf3 (CAF assembly factor complex subunit B Pcf3): is active in, IPI with pcf2 PMID:18761674
- pcn1 (DNA polymerase delta processivity factor): is active in, IDA (existence overlaps mitotic S phase) PMID:17304223
- pfh1 (DNA repair and recombination protein): is active in, IBA
- pob3 (histone H2A-H2B chaperone, FACT complex subunit Pob3): is active in, ISS
- rev3 (DNA polymerase zeta catalytic subunit Rev3): is active in, NAS
- rqh1 (RecQ type DNA helicase Rqh1): is active in, IC PMID:12724426

Genes annotated directly: is active in, IC (10):
- cdc17 (ATP-dependent DNA replication ligase Cdc17)
- cdc18 (MCM loader)
- cdc20 (DNA polymerase epsilon catalytic subunit Cdc20)
- dpb3 (DNA polymerase epsilon Dpb3)
- eso1 (mitotic cohesin N-acetyltransferase/DNA polymerase eta Eso1 fusion protein)
- psf1 (GINS complex subunit Psf1)
- psf2 (GINS complex subunit Psf2)
- psf3 (GINS complex subunit Psf3)
- rev7 (DNA polymerase zeta Rev7)
- SPOM_SPCC737.07C (DNA polymerase alpha-associated DNA helicase A)

Shown not to apply (1):
- rad4 (BRCT domain protein Rad4): is active in, IDA PMID:21945095

Complexes and other annotated entities (1):
- MUS81-EME1 structure-specific endonuclease complex: located in, IDA PMID:17363897

Further genes annotated to more specific terms (16):
rfc1, mrc1, swi3, ssb1, cdc27, spp2, spb70, ssb2, ssb3, spp1, cdm1, cdc1, swi1, elg1, pol1, cdc6

GO term: nuclear replication fork
The Y-shaped region of a nuclear replicating DNA molecule, resulting from the separation of the DNA strands and in which the synthesis of new strands takes place. Also includes associated protein complexes.
Identifier: GO:0043596
Parent terms: is a replication fork; part of nuclear chromosome
Child terms with annotated genes: replication fork protection complex (3); nuclear replisome (14)
